Organism: Mus musculus
Source: Mouse Genome Informatics, Mammalian Phenotype annotations of single-gene genotypes

Genes whose perturbation gives this phenotype (3):
- Chek1 (checkpoint kinase 1): Chek1<tm1Mkt>/Chek1<tm1Mkt> PMID:10859163
- Gins4 (GINS complex subunit 4): Gins4<tm1Ntak>/Gins4<tm1Ntak> PMID:24244394
- Mga (MAX gene associated): Mga<Gt(E153E01)Wrst>/Mga<Gt(E153E01)Wrst> PMID:25516968

Phenotype: increased inner cell mass apoptosis
increased number of cells of the blastocyst that develop into the body of the embryo undergoing programmed cell death
Identifier: MP:0012743
Synonyms: enhanced ICM apoptosis; enhanced inner cell mass apoptosis; increased ICM apoptosis
Parent terms: is a abnormal inner cell mass apoptosis; is a increased embryonic tissue cell apoptosis
